Organism: Homo sapiens
Source: Harmonizome dataset DisGeNET Gene-Disease Associations
Set type: disease
Association: gene-disease associations curated from genetic association studies
Measurement: genetic association by data aggregation from genome-wide association and other genetic association studies

Genes (12):
AHSA1 AIMP2 CRK GRAP2 IL10 MAPK1 MAPK14 MT-CO2 POLDIP2 PTGS2 RNF19A TGFBR1

Set: Meniscal Degeneration
Link: https://www.disgenet.org/browser/0/1/0/C2721566
